Gene list: Chromosome Breakage
Species: Homo sapiens
Database: Harmonizome dataset HuGE Navigator Gene-Phenotype Associations
Description: A type of chromosomal aberration characterized by an increased susceptibility to chromosomal breakage induced by treatment of cultured lymphocytes with agents such as chemical mutagens, irradiation, and alkylating agents. (Human Phenotype Ontology, HP_0003220)
Set type: phenotype
Association: gene-phenotype associations by automated GWAS curation
Measurement: genetic association by text-mining

Genes (21):
- TP53 (tumor protein p53)
- GSTT1 (glutathione S-transferase theta 1)
- XRCC1 (X-ray repair cross complementing 1)
- NBN (nibrin)
- GSTM1 (glutathione S-transferase mu 1)
- FANCA (FA complementation group A)
- FH (fumarate hydratase)
- SLC6A2 (solute carrier family 6 member 2)
- BSPRY (B-box and SPRY domain containing)
- FANCG (FA complementation group G)
- XRCC3 (X-ray repair cross complementing 3)
- OGG1 (8-oxoguanine DNA glycosylase)
- XRCC4 (X-ray repair cross complementing 4)
- BCR (BCR activator of RhoGEF and GTPase)
- NSD1 (nuclear receptor binding SET domain protein 1)
- BRCA1 (BRCA1 DNA repair associated)
- BRCA2 (BRCA2 DNA repair associated)
- MED12 (mediator complex subunit 12)
- FANCC (FA complementation group C)
- CCL2 (C-C motif chemokine ligand 2)
- SNCA (synuclein alpha)
